# abnormal microtubule bundle during G0 to G1 transition

Organism: Schizosaccharomyces pombe
Source: PomBase single-locus phenotype annotations

A physical cellular phenotype in which the amount, distribution, or morphology of microtubule bundles is abnormal when the cell undergoes transition from G0 phase to G1.

Genes whose perturbation gives this phenotype (1):
- mto1 (gamma tubulin complex linker Mto1): mto1delta (deletion, microscopy) PMID:26124291

Identifier: FYPO:0005565
Synonyms: abnormal microtubule bundle during cell cycle re-entry; abnormal microtubule bundle during cell quiescence to G1 transition; abnormal microtubule bundle during exit from cell quiescence; abnormal microtubule bundle during quiescence to G1 transition; abnormal microtubule bundle during recovery from quiescence; abnormal microtubule bundle physical object quality during G0 to G1 transition
Parent terms: is a abnormal microtubule bundle
